cerebral cortex neuron differentiation
Canis lupus familiaris, Gene Ontology annotations

The process in which a relatively unspecialized cell acquires specialized features of a neuron residing in the cerebral cortex.

Identifier: GO:0021895
Parent terms: is a forebrain neuron differentiation
Child terms with annotated genes: cerebral cortex GABAergic interneuron differentiation (1)
Aspect: biological process
Evidence codes: IEA electronic annotation

Genes annotated directly: involved in, IEA (6):
BLOC1S2, C21orf91, CHD5, OPHN1, SIN3A, TOX

Further genes annotated to more specific terms (1):
- ASCL1 (achaete-scute family bHLH transcription factor 1)
